Organism: Mus musculus
Source: miEAA, MirGeneDB node family precursor

microRNAs (1):
- mmu-mir-383

microRNA set: Tetrapoda
